# quaternary ammonium group transport

Organism: Sus scrofa
Source: Gene Ontology annotations
Aspect: biological process
Evidence codes: IBA biological aspect of ancestor; IEA electronic annotation

The directed movement into, out of or within a cell, or between cells, by means of some agent such as a transporter or pore of quaternary ammonium compounds, any compound that can be regarded as derived from ammonium hydroxide or an ammonium salt by replacement of all four hydrogen atoms of the NH4+ ion by organic groups.

Genes annotated directly (5):
- SLC22A1 (solute carrier family 22 member 1): involved in, IEA
- SLC22A2 (solute carrier family 22 member 2): involved in, IEA
- SLC22A3 (solute carrier family 22 member 3): involved in, IEA
- SLC22A4 (solute carrier family 22 member 4): involved in, IBA; IEA
- SLC22A5 (solute carrier family 22 member 5): involved in, IBA; IEA

Further genes annotated to more specific terms (8):
- SLC22A15 (solute carrier family 22 member 15)
- PDZK1 (PDZ domain containing 1)
- SLC22A16 (solute carrier family 22 member 16)
- SLC44A4 (solute carrier family 44 member 4)
- SLC25A20 (solute carrier family 25 member 20)
- SLC6A14 (solute carrier family 6 member 14)
- SLC25A19 (solute carrier family 25 member 19)
- SLC16A9 (solute carrier family 16 member 9)

Identifier: GO:0015697
Synonyms: quaternary amine transport; quaternary ammonium compound transport
Parent terms: is a nitrogen compound transport
Child terms with annotated genes: amino-acid betaine transport (9); thiamine pyrophosphate transmembrane transport (2); O-acyl-L-carnitine transmembrane transport (2)
